Autosomal recessive spondylocostal dysostosis ORPHA:2311
Homo sapiens, Enrichr library Orphanet Augmented 2021

Set type: genes associated with a disease
Resource: http://www.orphadata.org/

Genes (105):
- SOX12 (SRY-box transcription factor 12)
- NPAS1 (neuronal PAS domain protein 1)
- CBARP (CACN subunit beta associated regulatory protein)
- KCNQ2 (potassium voltage-gated channel subfamily Q member 2)
- ADGRB2 (adhesion G protein-coupled receptor B2)
- CACNG7 (calcium voltage-gated channel auxiliary subunit gamma 7)
- ZIC2 (Zic family zinc finger 2)
- ANKRD13B (ankyrin repeat domain 13B)
- TMEM198 (transmembrane protein 198)
- RAC3 (Rac family small GTPase 3)
- PSRC1 (proline and serine rich coiled-coil 1)
- CSPG5 (chondroitin sulfate proteoglycan 5)
- L1CAM (L1 cell adhesion molecule)
- FAM131C (family with sequence similarity 131 member C)
- HES7 (hes family bHLH transcription factor 7)
- FAM171A2 (family with sequence similarity 171 member A2)
- PODXL2 (podocalyxin like 2)
- ASIC1 (acid sensing ion channel subunit 1)
- LFNG (LFNG O-fucosylpeptide 3-beta-N-acetylglucosaminyltransferase)
- AMH (anti-Mullerian hormone)
- CAMKV (CaM kinase like vesicle associated)
- RIPPLY2 (ripply transcriptional repressor 2)
- CDK5R2 (cyclin dependent kinase 5 regulatory subunit 2)
- DLL3 (delta like canonical Notch ligand 3)
- ASPHD1 (aspartate beta-hydroxylase domain containing 1)
- UBE2S (ubiquitin conjugating enzyme E2 S)
- VGF (VGF nerve growth factor inducible)
- KIF3C (kinesin family member 3C)
- CCDC92B (coiled-coil domain containing 92B)
- MESP2 (mesoderm posterior bHLH transcription factor 2)
- REEP2 (receptor accessory protein 2)
- GPRIN1 (G protein regulated inducer of neurite outgrowth 1)
- NYAP1 (neuronal tyrosine phosphorylated phosphoinositide-3-kinase adaptor 1)
- RIMS4 (regulating synaptic membrane exocytosis 4)
- SPINDOC (spindlin interactor and repressor of chromatin binding)
- CTXN1 (cortexin 1)
- CNIH2 (cornichon family AMPA receptor auxiliary protein 2)
- B4GALNT1 (beta-1,4-N-acetyl-galactosaminyltransferase 1)
- LRFN4 (leucine rich repeat and fibronectin type III domain containing 4)
- CSNK1E (casein kinase 1 epsilon)
- C1QL4 (complement C1q like 4)
- ADAM11 (ADAM metallopeptidase domain 11)
- CKB (creatine kinase B)
- GBX2 (gastrulation brain homeobox 2)
- FGD1 (FYVE, RhoGEF and PH domain containing 1)
- SULT4A1 (sulfotransferase family 4A member 1)
- JPH3 (junctophilin 3)
- PPFIA3 (PPFI scaffold protein A3)
- TUBB2B (tubulin beta 2B class IIb)
- SH2D5 (SH2 domain containing 5)
- DPF1 (double PHD fingers 1)
- CAMK2N2 (calcium/calmodulin dependent protein kinase II inhibitor 2)
- B4GALNT4 (beta-1,4-N-acetyl-galactosaminyltransferase 4)
- H2AX (H2A.X variant histone)
- SEZ6L2 (seizure related 6 homolog like 2)
- RTN4R (reticulon 4 receptor)
- TMEM151A (transmembrane protein 151A)
- NKAIN1 (sodium/potassium transporting ATPase interacting 1)
- CASKIN1 (CASK interacting protein 1)
- NAT14 (N-acetyltransferase 14 (putative))
- CELSR3 (cadherin EGF LAG seven-pass G-type receptor 3)
- NLGN2 (neuroligin 2)
- KREMEN2 (kringle containing transmembrane protein 2)
- SYNGR3 (synaptogyrin 3)
- HCN2 (hyperpolarization activated cyclic nucleotide gated potassium and sodium channel 2)
- SRRM3 (serine/arginine repetitive matrix 3)
- DBN1 (drebrin 1)
- TMEFF1 (transmembrane protein with EGF like and two follistatin like domains 1)
- SMIM45 (small integral membrane protein 45)
- ASPNAT (aspartate N-acetyltransferase)
- ABCG4 (ATP binding cassette subfamily G member 4)
- DPYSL4 (dihydropyrimidinase like 4)
- MAPK8IP2 (mitogen-activated protein kinase 8 interacting protein 2)
- C2CD4C (C2 calcium dependent domain containing 4C)
- BRSK2 (BR serine/threonine kinase 2)
- TMEM59L (transmembrane protein 59 like)
- MGAT5B (alpha-1,6-mannosylglycoprotein 6-beta-N-acetylglucosaminyltransferase B)
- ATOH7 (atonal bHLH transcription factor 7)
- PRR36 (proline rich 36)
- PELP1 (proline, glutamate and leucine rich protein 1)
- FSCN1 (fascin actin-bundling protein 1)
- SLC6A15 (solute carrier family 6 member 15)
- CITED1 (Cbp/p300 interacting transactivator with ED-rich tail 1)
- FSD1 (fibronectin type III and SPRY domain containing 1)
- SNCB (synuclein beta)
- CERS1 (ceramide synthase 1)
- MPP2 (MAGUK p55 scaffold protein 2)
- TUBB3 (tubulin beta 3 class III)
- BRSK1 (BR serine/threonine kinase 1)
- NXPH4 (neurexophilin 4)
- VPS37D (VPS37D subunit of ESCRT-I)
- FZD9 (frizzled class receptor 9)
- INA (internexin neuronal intermediate filament protein alpha)
- TMEM240 (transmembrane protein 240)
- PHF21B (PHD finger protein 21B)
- CDH24 (cadherin 24)
- FBLL1 (fibrillarin like rRNA 2'-O-methyltransferase 1)
- EFNA3 (ephrin A3)
- C1QL1 (complement C1q like 1)
- APLP1 (amyloid beta precursor like protein 1)
- RCOR2 (REST corepressor 2)
- PIANP (PILR alpha associated neural protein)
- GDF1 (growth differentiation factor 1)
- TEDC2 (tubulin epsilon and delta complex 2)
- PIMREG (PICALM interacting mitotic regulator)
